Organism: Rattus norvegicus
Source: Rat Genome Database disease ontology annotations
Evidence codes: ISO sequence orthology

Genes annotated directly (1):
- Map3k3 (mitogen activated protein kinase kinase kinase 3): ISO from OMIM; ISO from ClinVar PMID:25741868

Disease: cerebral cavernous malformation 5
A cerebral cavernous malformation that has material basis in somatic mutation in the MAP3K3 gene on chromosome 17q23.3.
Identifier: DOID:0061396
Synonyms: CCM5; Cerebral cavernous malformations 5; VERRUCOUS VENOUS MALFORMATION
Parent terms: is a Familial Cerebral Cavernous Malformation
